Apoptosis suppressors, FerrDb: gene and evidence
Organism: Homo sapiens

ADAR: GOBP: negative regulation of apoptotic process [ADAR inhibits Apoptosis; go]
PPARGC1A: GOBP: negative regulation of apoptotic process [PPARGC1A inhibits Apoptosis; go]
INSL3: GOBP: negative regulation of apoptotic process [INSL3 inhibits Apoptosis; go]
PTK2B: GOBP: negative regulation of apoptotic process [PTK2B inhibits Apoptosis; go]
FOXC1: GOBP: negative regulation of apoptotic process [FOXC1 inhibits Apoptosis; go]
CTTN: GOBP: negative regulation of apoptotic process [CTTN inhibits Apoptosis; go]
IGF1: GOBP: negative regulation of apoptotic process [IGF1 inhibits Apoptosis; go]
BNIP3: GOBP: negative regulation of apoptotic process [BNIP3 inhibits Apoptosis; go]
PRAMEF27: GOBP: negative regulation of apoptotic process [PRAMEF27 inhibits Apoptosis; go]
ASAH2: GOBP: negative regulation of apoptotic process [ASAH2 inhibits Apoptosis; go]
AMBRA1: GOBP: negative regulation of apoptotic process [AMBRA1 inhibits Apoptosis; go]
MAP2K4: GOBP: negative regulation of apoptotic process [MAP2K4 inhibits Apoptosis; go]
MAPK8: GOBP: negative regulation of apoptotic process [MAPK8 inhibits Apoptosis; go]
BCL11B: GOBP: negative regulation of apoptotic process [BCL11B inhibits Apoptosis; go]
FHL2: GOBP: negative regulation of apoptotic process [FHL2 inhibits Apoptosis; go]
CDC73: GOBP: negative regulation of apoptotic process [CDC73 inhibits Apoptosis; go]
FOXO1: GOBP: negative regulation of apoptotic process [FOXO1 inhibits Apoptosis; go]
MYDGF: GOBP: negative regulation of apoptotic process [MYDGF inhibits Apoptosis; go]
LHX4: GOBP: negative regulation of apoptotic process [LHX4 inhibits Apoptosis; go]
FATE1: GOBP: negative regulation of apoptotic process [FATE1 inhibits Apoptosis; go]
TSLP: GOBP: negative regulation of apoptotic process [TSLP inhibits Apoptosis; go]
MARCHF7: GOBP: negative regulation of apoptotic process [MARCHF7 inhibits Apoptosis; go]
SOX8: GOBP: negative regulation of apoptotic process [SOX8 inhibits Apoptosis; go]
PPIF: GOBP: negative regulation of apoptotic process [PPIF inhibits Apoptosis; go]
F2R: GOBP: negative regulation of apoptotic process [F2R inhibits Apoptosis; go]
